# Regulation of Nervous System Development (GO:0051960)

Organism: Homo sapiens
Source: Enrichr library GO Biological Process 2026
Set type: genes annotated to a Gene Ontology biological process
Resource: http://www.geneontology.org/

Genes (43):
- PTPRZ1 (protein tyrosine phosphatase receptor type Z1)
- PTN (pleiotrophin)
- NSUN5 (NOP2/Sun RNA methyltransferase 5)
- LGI4 (leucine rich repeat LGI family member 4)
- HEYL (hes related family bHLH transcription factor with YRPW motif like)
- PER2 (period circadian regulator 2)
- TNFRSF1B (TNF receptor superfamily member 1B)
- YAP1 (Yes1 associated transcriptional regulator)
- IL1B (interleukin 1 beta)
- FXR1 (FMR1 autosomal homolog 1)
- MEST (mesoderm specific transcript)
- YTHDF2 (YTH N6-methyladenosine RNA binding protein F2)
- HES6 (hes family bHLH transcription factor 6)
- GBX1 (gastrulation brain homeobox 1)
- HES1 (hes family bHLH transcription factor 1)
- PRUNE1 (prune exopolyphosphatase 1)
- HES7 (hes family bHLH transcription factor 7)
- LEF1 (lymphoid enhancer binding factor 1)
- HMGB2 (high mobility group box 2)
- DLL1 (delta like canonical Notch ligand 1)
- ZPR1 (ZPR1 zinc finger)
- KIF14 (kinesin family member 14)
- NKX6-2 (NK6 homeobox 2)
- WNT3 (Wnt family member 3)
- HEY1 (hes related family bHLH transcription factor with YRPW motif 1)
- HELT (helt bHLH transcription factor)
- CX3CL1 (C-X3-C motif chemokine ligand 1)
- BMAL1 (basic helix-loop-helix ARNT like 1)
- HES2 (hes family bHLH transcription factor 2)
- CTNNB1 (catenin beta 1)
- HES5 (hes family bHLH transcription factor 5)
- HES3 (hes family bHLH transcription factor 3)
- ASCL2 (achaete-scute family bHLH transcription factor 2)
- ELAPOR2 (endosome-lysosome associated apoptosis and autophagy regulator family member 2)
- BHLHE40 (basic helix-loop-helix family member e40)
- BHLHE41 (basic helix-loop-helix family member e41)
- DOCK7 (dedicator of cytokinesis 7)
- SIRT2 (sirtuin 2)
- TENM4 (teneurin transmembrane protein 4)
- CX3CR1 (C-X3-C motif chemokine receptor 1)
- GBX2 (gastrulation brain homeobox 2)
- HEY2 (hes related family bHLH transcription factor with YRPW motif 2)
- ASCL1 (achaete-scute family bHLH transcription factor 1)
